# Orchitis

Organism: Homo sapiens
Source: Human Phenotype Ontology gene annotations

Testicular inflammation.

Genes with this phenotype in their diseases (16):
- CCR1 (C-C motif chemokine receptor 1): Behçet disease (ORPHA:117, very frequent)
- ERAP1 (endoplasmic reticulum aminopeptidase 1): Behçet disease (ORPHA:117, very frequent)
- KLRC4 (killer cell lectin like receptor C4): Behçet disease (ORPHA:117, very frequent)
- HLA-B (major histocompatibility complex, class I, B): Behçet disease (ORPHA:117, very frequent)
- UBAC2 (UBA domain containing 2): Behçet disease (ORPHA:117, very frequent)
- STAT4 (signal transducer and activator of transcription 4): Behçet disease (ORPHA:117, very frequent)
- C4A (complement C4A (Chido/Rodgers blood group)): Behçet disease (ORPHA:117, very frequent)
- IL12A-AS1 (IL12A antisense RNA 1): Behçet disease (ORPHA:117, very frequent)
- TLR4 (toll like receptor 4): Behçet disease (ORPHA:117, very frequent)
- IFNGR1 (interferon gamma receptor 1): Behçet disease (ORPHA:117, very frequent)
- TNFRSF1A (TNF receptor superfamily member 1A): Tumor necrosis factor receptor 1 associated periodic syndrome (ORPHA:32960, frequent)
- MEFV (MEFV innate immunity regulator, pyrin): Familial Mediterranean fever (ORPHA:342, occasional); autosomal recessive familial Mediterranean fever (OMIM:249100, 11/373); Behçet disease (ORPHA:117, very frequent)
- IL23R (interleukin 23 receptor): Behçet disease (ORPHA:117, very frequent)
- IL10 (interleukin 10): Behçet disease (ORPHA:117, very frequent)
- FAS (Fas cell surface death receptor): Behçet disease (ORPHA:117, very frequent)
- IL12A (interleukin 12A): Behçet disease (ORPHA:117, very frequent)

Identifier: HP:0100796
Synonyms: Inflammation of testicles
Parent terms: is a Abnormal testis morphology
